Disease: primary ovarian insufficiency 6
Species: Mus musculus
Database: Alliance of Genome Resources disease annotations
Description: A primary ovarian insufficiency that has material basis in heterozygous or homozygous mutation in the FIGLA gene on chromosome 2p13.
Identifier: DOID:0080863
Synonyms: FIGLA-RELATED CONDITION; POF6; premature ovarian failure 6
Parent terms: is a autosomal dominant disease; is a primary ovarian insufficiency
Evidence codes: IEA electronic annotation

Associated genes (1):
- Figla (folliculogenesis specific basic helix-loop-helix): implicated via orthology, IEA based on FIGLA (Hsa)
